Organism: Caenorhabditis elegans
Source: WormEnrichr library Phenotypes WormBase 2018
Set type: genes associated with a phenotype

Genes (10):
egg-1, egg-2, eri-3, fcd-2, plc-1, rrf-3, spe-13, spe-15, spe-41, Y41E3.8

Set: fertilization defective WBPhenotype:0000983
